positive regulation of intracellular protein transport (GO:0090316)
Drosophila melanogaster, FlyEnrichr library GO Biological Process GeneRIF Predicted zscore

Set type: genes predicted for the term from their co-expression with genes already linked to it

Genes (14):
- ihog (interference hedgehog)
- shg (shotgun)
- wg (wingless)
- bowl (brother of odd with entrails limited)
- pzg (putzig)
- Inx2 (Innexin 2)
- dlp (dally-like)
- Wnt5 (Wnt oncogene analog 5)
- Tudor-SN (Tudor staphylococcal nuclease)
- pon (partner of numb)
- N (Notch)
- CtBP (C-terminal Binding Protein)
- ed (echinoid)
- Tollo (tollo)
